# EphA4 (EPH receptor A4)

Organism: Homo sapiens
Source: KEA3, NetworKIN library
Content: substrates predicted by NetworKIN

Predicted substrates (58):
- LCP2 (lymphocyte cytosolic protein 2)
- FGFR1 (fibroblast growth factor receptor 1)
- CD19 (CD19 molecule)
- TNS1 (tensin 1)
- EPHA5 (EPH receptor A5)
- EPHB4 (EPH receptor B4)
- RASA1 (RAS p21 protein activator 1)
- FYN (FYN proto-oncogene, Src family tyrosine kinase)
- IRS1 (insulin receptor substrate 1)
- NGEF (neuronal guanine nucleotide exchange factor)
- PDGFRB (platelet derived growth factor receptor beta)
- RIN1 (Ras and Rab interactor 1)
- EPHA4 (EPH receptor A4)
- CBLB (Cbl proto-oncogene B)
- EPHB3 (EPH receptor B3)
- CRK (CRK proto-oncogene, adaptor protein)
- SRC (SRC proto-oncogene, non-receptor tyrosine kinase)
- CD247 (CD247 molecule)
- EFNB1 (ephrin B1)
- BCAR1 (BCAR1 scaffold protein, Cas family member)
- EPHA6 (EPH receptor A6)
- GRB2 (growth factor receptor bound protein 2)
- SYK (spleen associated tyrosine kinase)
- FGFR3 (fibroblast growth factor receptor 3)
- EPHA2 (EPH receptor A2)
- LYN (LYN proto-oncogene, Src family tyrosine kinase)
- CTNND1 (catenin delta 1)
- RHOA (ras homolog family member A)
- BLNK (B cell linker)
- FGFR4 (fibroblast growth factor receptor 4)
- LCK (LCK proto-oncogene, Src family tyrosine kinase)
- ARNT (aryl hydrocarbon receptor nuclear translocator)
- EFNB2 (ephrin B2)
- KDR (kinase insert domain receptor)
- NCK1 (NCK adaptor protein 1)
- EPHB1 (EPH receptor B1)
- CDC42 (cell division cycle 42)
- CSF1R (colony stimulating factor 1 receptor)
- VAV2 (vav guanine nucleotide exchange factor 2)
- TIAM1 (TIAM Rac1 associated GEF 1)
- JUN (Jun proto-oncogene, AP-1 transcription factor subunit)
- VAV1 (vav guanine nucleotide exchange factor 1)
- PIK3R1 (phosphoinositide-3-kinase regulatory subunit 1)
- EPHA8 (EPH receptor A8)
- EPHA7 (EPH receptor A7)
- SALL1 (spalt like transcription factor 1)
- EPHB6 (EPH receptor B6)
- EPHA1 (EPH receptor A1)
- BLK (BLK proto-oncogene, Src family tyrosine kinase)
- FGR (FGR proto-oncogene, Src family tyrosine kinase)
- CBL (Cbl proto-oncogene)
- NCK2 (NCK adaptor protein 2)
- YES1 (YES proto-oncogene 1, Src family tyrosine kinase)
- EPHA3 (EPH receptor A3)
- WASL (WASP like actin nucleation promoting factor)
- EGFR (epidermal growth factor receptor)
- VAV3 (vav guanine nucleotide exchange factor 3)
- CDK5 (cyclin dependent kinase 5)
